Organism: Macaca mulatta
Source: Gene Ontology annotations
Aspect: biological process
Evidence codes: IBA biological aspect of ancestor; IEA electronic annotation

Genes annotated directly (2):
- CHRNA3 (cholinergic receptor nicotinic alpha 3 subunit): involved in, IEA
- CHRNB4 (cholinergic receptor nicotinic beta 4 subunit): involved in, IBA; IEA

GO term: synaptic transmission involved in micturition
The process of communication from a neuron to a smooth muscle in the bladder that contributes to the expulsion of urine from the body.
Identifier: GO:0060084
Parent terms: is a neuromuscular synaptic transmission; part of micturition
